# PMC5515553 F1

Organism: Homo sapiens
Source: Enrichr library PFOCR Pathways 2023
Set type: genes read from a pathway figure of a published paper
Resource: https://pfocr.wikipathways.org/

Genes (9):
AKT1 JAK1 JAK2 LIF LIFR PDK1 PRL PRLR STAT3

Study: PMC5515553
